Organism: Sus scrofa
Source: Gene Ontology annotations
Aspect: biological process
Evidence codes: IEA electronic annotation

Genes annotated directly: involved in, IEA (9):
SFRP1 PAWR TRIM32 CDC73 B4GALT7 EMD TP53INP1 DAB2IP MYC

GO term: negative regulation of fibroblast proliferation
Any process that stops, prevents, or reduces the frequency, rate or extent of multiplication or reproduction of fibroblast cells.
Identifier: GO:0048147
Synonyms: down regulation of fibroblast proliferation; down-regulation of fibroblast proliferation; downregulation of fibroblast proliferation
Parent terms: is a negative regulation of cell population proliferation; is a regulation of fibroblast proliferation
Regulates: negatively regulates fibroblast proliferation
